decreased cell population growth on glycerol carbon source (part 2 of 2)
Schizosaccharomyces pombe, PomBase single-locus phenotype annotations

A vegetative cell population growth phenotype in which cell growth is decreased relative to normal in a medium containing glycerol as the carbon source.

Identifier: FYPO:0000684
Synonyms: decreased vegetative cell growth on glycerol carbon source; reduced cell growth on glycerol carbon source
Parent terms: is a decreased vegetative cell population growth
Child terms with annotated genes: abolished cell population growth on glycerol carbon source (72)

Genes whose perturbation gives this phenotype, continued:
- pho4: pho4delta (deletion, cell growth assay) PMID:27887640
- mrpl1: mrpl1delta (deletion, cell growth assay) PMID:27887640; mrpl1delta (deletion, cell growth assay) PMID:27918601; mrpl1delta (deletion, cell growth assay) PMID:37787768
- pgp1: pgp1delta (deletion, cell growth assay) PMID:37787768
- cys2: cys2delta (deletion, cell growth assay) PMID:27887640
- mmp1: mmp1delta (deletion, cell growth assay) PMID:37787768
- coa2: coa2delta (deletion, cell growth assay) PMID:37787768
- fmc1: fmc1delta (deletion, cell growth assay) PMID:37787768
- spt20 (SAGA complex subunit Spt20): spt20delta (deletion, cell growth assay) PMID:27918601
- mmd1 (deoxyhypusine hydroxylase): mmd1delta (deletion, cell growth assay) PMID:27887640; mmd1delta (deletion, cell growth assay) PMID:14767070
- gsf1: gsf1delta (deletion, cell growth assay) PMID:37787768
- ace2: ace2delta (deletion, cell growth assay) PMID:37787768
- ips1 (GIDA family tRNA uridine 5-carboxymethylaminomethyl modification enzyme): ips1delta (deletion, cell growth assay) PMID:27887640; ips1delta (deletion, cell growth assay) PMID:27918601; ips1delta (deletion, cell growth assay) PMID:37787768
- erg32 (C-5 sterol desaturase Erg32): erg32delta (deletion, cell growth assay) PMID:27918601
- ade7: ade7delta (deletion, cell growth assay) PMID:37787768
- dss1: dss1delta (deletion, cell growth assay) PMID:37787768
- SPOM_SPBC32F12.12C: SPBC32F12.12cdelta (deletion, cell growth assay) PMID:27887640
- gar2: gar2delta (deletion, cell growth assay) PMID:37787768
- nif1: nif1delta (deletion, cell growth assay) PMID:37787768
- vgl1: vgl1delta (deletion, cell growth assay) PMID:27918601
- srb11: srb11delta (deletion, cell growth assay) PMID:37787768
- mtq2: mtq2delta (deletion, cell growth assay) PMID:37787768
- cgi121: cgi121delta (deletion, cell growth assay) PMID:37787768
- mpf2: mpf2delta (deletion, cell growth assay) PMID:27887640
- cyp4: cyp4delta (deletion, cell growth assay) PMID:27918601
- atp17 (F0-ATPase subunit F): atp17delta (deletion, cell growth assay) PMID:37787768
- sft1: sft1delta (deletion, cell growth assay) PMID:27887640
- sod2: sod2-H185A (amino_acid_mutation, Not assayed or wild type, cell growth assay) PMID:21295010; sod2delta (deletion, cell growth assay) PMID:27887640
- SPOM_SPNCRNA.1130: SPNCRNA.1130+ (wild_type, Overexpression, cell growth assay) PMID:34984977
- coa5 (cytochrome c oxidase assembly protein Coa5): coa5delta (deletion, cell growth assay) PMID:27918601; coa5delta (deletion, cell growth assay) PMID:37787768
- mrh5: mrh5delta (deletion, cell growth assay) PMID:27887640; mrh5delta (deletion, cell growth assay) PMID:37787768
- ddb1: ddb1delta (deletion, cell growth assay) PMID:27918601; ddb1delta (deletion, cell growth assay) PMID:37787768
- guf1: guf1delta (deletion, cell growth assay) PMID:37787768
- laf1 (clr6 L-associated factor 1 Laf1): laf1delta (deletion, cell growth assay) PMID:37787768
- SPOM_SPBC18E5.10: SPBC18E5.10delta (deletion, cell growth assay) PMID:37787768
- ies2: ies2delta (deletion, cell growth assay) PMID:27887640
- kgd2: kgd2delta (deletion, cell growth assay) PMID:27918601; kgd2delta (deletion, cell growth assay) PMID:37787768
- pdc2: pdc2delta (deletion, cell growth assay) PMID:27918601; pdc2delta (deletion, cell growth assay) PMID:37787768
- mef2: gfm2delta (deletion, cell growth assay) PMID:27887640; gfm2delta (deletion, cell growth assay) PMID:27918601; gfm2delta (deletion, cell growth assay) PMID:37787768
- cay1: cay1delta (deletion, cell growth assay) PMID:37787768
- pom1: pom1delta (deletion, cell growth assay) PMID:27918601; pom1delta (deletion, cell growth assay) PMID:37787768
- tif308 (translation initiation factor eIF3h (p40)): tif308delta (deletion, cell growth assay) PMID:27918601
- rad51: rad51delta (deletion, cell growth assay) PMID:37787768
- SPOM_SPAC9.07C: SPAC9.07cdelta (deletion, cell growth assay) PMID:27887640
- rpl4301: rpl4301delta (deletion, cell growth assay) PMID:37787768
- atp11 (F1-ATPase chaperone Atp11): atp11delta (deletion, cell growth assay) PMID:27887640; atp11delta (deletion, cell growth assay) PMID:27918601; atp11delta (deletion, cell growth assay) PMID:37787768
- SPOM_SPCC18.10: SPCC18.10delta (deletion, cell growth assay) PMID:37787768
- gga22: gga22delta (deletion, cell growth assay) PMID:27887640; gga22delta (deletion, cell growth assay) PMID:37787768
- pdh1: pdh1delta (deletion, cell growth assay) PMID:27887640
- ssp1: ssp1delta (deletion, cell growth assay) PMID:27918601
- bcs1: bcs1delta (deletion, cell growth assay) PMID:37787768
- gtr1: gtr1delta (deletion, cell growth assay) PMID:37787768
- qcr8: qcr8delta (deletion, cell growth assay) PMID:37787768
- SPOM_SPBC23G7.13C: SPBC23G7.13cdelta (deletion, cell growth assay) PMID:27918601; SPBC23G7.13cdelta (deletion, cell growth assay) PMID:37787768
- php2: php2delta (deletion, cell growth assay) PMID:23832353; php2delta (deletion, cell growth assay) PMID:9372932
- por1: por1delta (deletion, cell growth assay) PMID:27918601
- sip1: sip1delta (deletion, cell growth assay) PMID:27887640; sip1delta (deletion, cell growth assay) PMID:37787768
- blt1: blt1delta (deletion, cell growth assay) PMID:37787768
- cid14: cid14delta (deletion, cell growth assay) PMID:37787768
- SPOM_SPAC227.17C: rea1delta (deletion, cell growth assay) PMID:27887640; rea1delta (deletion, cell growth assay) PMID:27918601
- svf1: svf1delta (deletion, cell growth assay) PMID:37787768
- dri1: dri1delta (deletion, cell growth assay) PMID:27918601
- SPOM_SPCC825.01: SPCC825.01delta (deletion, cell growth assay) PMID:27918601
- dml1: dml1delta (deletion, cell growth assay) PMID:37787768
- ssp2: ssp2delta (deletion, cell growth assay) PMID:27918601; ssp2delta (deletion, cell growth assay) PMID:37787768; ssp2delta (deletion, cell growth assay) PMID:22140232
- sds23: sds23delta (deletion, cell growth assay) PMID:37787768
- pdp1: pdp1delta (deletion, cell growth assay) PMID:37787768
- cbp1: cbp1delta (deletion, cell growth assay) PMID:27918601
- leu3: leu3delta (deletion, cell growth assay) PMID:27918601
- idh1: idh1delta (deletion, cell growth assay) PMID:37787768
- pan1: pan1delta (deletion, cell growth assay) PMID:27918601
- mms19: mms19delta (deletion, cell growth assay) PMID:27887640
- asc1: asc1delta (deletion, cell growth assay) PMID:37787768
- trm5: trm5delta (deletion, cell growth assay) PMID:37787768
- dia4: dia4delta (deletion, cell growth assay) PMID:37787768
- akr1: akr1delta (deletion, cell growth assay) PMID:27887640; akr1delta (deletion, cell growth assay) PMID:37787768
- meu22: meu22delta (deletion, cell growth assay) PMID:27918601; meu22delta (deletion, cell growth assay) PMID:37787768
- sdh2: sdh2delta (deletion, cell growth assay) PMID:27918601; sdh2delta (deletion, cell growth assay) PMID:37787768
- zip1: zip1delta (deletion, cell growth assay) PMID:37787768
- rps002: rps002delta (deletion, cell growth assay) PMID:37787768
- cki2: cki2delta (deletion, cell growth assay) PMID:27918601; cki2delta (deletion, cell growth assay) PMID:37787768
- SPOM_SPAC30C2.08: SPAC30C2.08delta (deletion, cell growth assay) PMID:27918601
- pex8: pex8delta (deletion, cell growth assay) PMID:37787768
- hva22: hva22delta (deletion, cell growth assay) PMID:37787768
- SPOM_SPAC1039.06: SPAC1039.06delta (deletion, cell growth assay) PMID:27918601
- otu2: otu2delta (deletion, cell growth assay) PMID:37787768
- SPOM_SPCPB1C11.03: SPCPB1C11.03delta (deletion, cell growth assay) PMID:37787768
- tal1: tal1delta (deletion, cell growth assay) PMID:27887640; tal1delta (deletion, cell growth assay) PMID:27918601; tal1delta (deletion, cell growth assay) PMID:37787768
- naa20: naa20delta (deletion, cell growth assay) PMID:37787768
- cgs2: cgs2delta (deletion, cell growth assay) PMID:27918601
- ade2: ade2delta (deletion, cell growth assay) PMID:27918601; ade2delta (deletion, cell growth assay) PMID:37787768
- pby1: pby1delta (deletion, cell growth assay) PMID:27887640
- SPOM_SPCC569.04: SPCC569.04delta (deletion, cell growth assay) PMID:27918601
- hsp9: hsp9delta (deletion, cell growth assay) PMID:27887640
- ubi4: ubi4delta (deletion, cell growth assay) PMID:37787768
- pgl1: pgl1delta (deletion, cell growth assay) PMID:37787768
- tdh1: tdh1delta (deletion, cell growth assay) PMID:37787768
- gir2: gir2delta (deletion, cell growth assay) PMID:27887640
- qcr6: qcr6delta (deletion, cell growth assay) PMID:37787768
- cbf11: cbf11delta (deletion, cell growth assay) PMID:37787768
- atp4: atp4delta (deletion, cell growth assay) PMID:27918601
- prz1: prz1delta (deletion, cell growth assay) PMID:27918601
- maa1: maa1delta (deletion, cell growth assay) PMID:37787768
- crp79: crp79delta (deletion, cell growth assay) PMID:27887640; crp79delta (deletion, cell growth assay) PMID:27918601; crp79delta (deletion, cell growth assay) PMID:37787768
- SPOM_SPBC12C2.01C: SPBC12C2.01cdelta (deletion, cell growth assay) PMID:37787768
- qcr9: qcr9delta (deletion, cell growth assay) PMID:37787768
- fsv1: fsv1delta (deletion, cell growth assay) PMID:27887640
- elf1: elf1delta (deletion, cell growth assay) PMID:37787768
- new25: new25delta (deletion, cell growth assay) PMID:37787768
- SPOM_SPBC577.03C: nat9delta (deletion, cell growth assay) PMID:37787768
- sds21: sds21delta (deletion, cell growth assay) PMID:27887640
- pds5: pds5delta (deletion, cell growth assay) PMID:27918601
- srp1: srp1delta (deletion, cell growth assay) PMID:37787768
- any2: any2delta (deletion, cell growth assay) PMID:27887640
- SPOM_SPNCRNA.335 (ncRNA): SPNCRNA.335+ (wild_type, Overexpression, cell growth assay) PMID:34984977
- SPOM_SPNCRNA.1562 (ncRNA): SPNCRNA.1562+ (wild_type, Overexpression, cell growth assay) PMID:34984977
- tif310: tif310delta (deletion, cell growth assay) PMID:27887640; tif310delta (deletion, cell growth assay) PMID:27918601
- rga7: rga7delta (deletion, cell growth assay) PMID:27887640; rga7delta (deletion, cell growth assay) PMID:37787768
- mcs4: mcs4delta (deletion, cell growth assay) PMID:37787768
- liz1: liz1delta (deletion, cell growth assay) PMID:37787768
- tup11: tup11delta (deletion, cell growth assay) PMID:37787768
- gsa1: gsa1delta (deletion, cell growth assay) PMID:27887640
- ser2: ser2delta (deletion, cell growth assay) PMID:27887640
- ase1 (antiparallel microtubule cross-linking factor Ase1): ase1delta (deletion, cell growth assay) PMID:37787768
- SPOM_SPAC6F6.11C: SPAC6F6.11cdelta (deletion, cell growth assay) PMID:27887640
- erd2: erd2delta (deletion, cell growth assay) PMID:37787768
- aps3: aps3delta (deletion, cell growth assay) PMID:37787768
- SPOM_SPCC4B3.06C: SPCC4B3.06cdelta (deletion, cell growth assay) PMID:27887640
- rrp2: rrp2delta (deletion, cell growth assay) PMID:37787768
- cch1: cch1delta (deletion, cell growth assay) PMID:27887640; cch1delta (deletion, cell growth assay) PMID:37787768
- ucp12: ucp12delta (deletion, cell growth assay) PMID:37787768
- SPOM_SPCC736.02 (uncharacterized protein): SPCC736.02delta (deletion, cell growth assay) PMID:27887640
- rpl29: rpl29delta (deletion, cell growth assay) PMID:27887640; rpl29delta (deletion, cell growth assay) PMID:37787768
- SPOM_SPBC21B10.15: SPBC21B10.15delta (deletion, cell growth assay) PMID:37787768
- SPOM_SPBC887.08: SPBC887.08delta (deletion, cell growth assay) PMID:37787768
- hhp2: hhp2delta (deletion, cell growth assay) PMID:27887640; hhp2delta (deletion, cell growth assay) PMID:37787768
- upf2: upf2delta (deletion, cell growth assay) PMID:27918601; upf2delta (deletion, cell growth assay) PMID:37787768
- atb2: atb2delta (deletion, cell growth assay) PMID:27887640
- SPOM_SPAC27F1.05C: SPAC27F1.05cdelta (deletion, cell growth assay) PMID:27887640
- sxa1: sxa1delta (deletion, cell growth assay) PMID:27918601
- pex3: pex3delta (deletion, cell growth assay) PMID:37787768
- mug111: mug111delta (deletion, cell growth assay) PMID:27887640
- pabp: pabpdelta (deletion, cell growth assay) PMID:37787768
- SPOM_SPAC664.13: SPAC664.13delta (deletion, cell growth assay) PMID:37787768
- asl1: asl1delta (deletion, cell growth assay) PMID:27918601
- rps2802: rps2802delta (deletion, cell growth assay) PMID:37787768
- nbl1: nbl1delta (deletion, cell growth assay) PMID:27918601; nbl1delta (deletion, cell growth assay) PMID:37787768
- elp4: elp4delta (deletion, cell growth assay) PMID:37787768
- dbr1: dbr1delta (deletion, cell growth assay) PMID:37787768
- ell1: ell1delta (deletion, cell growth assay) PMID:37787768
- hmt2: hmt2-E396K (amino_acid_mutation, Not assayed or wild type, cell growth assay) PMID:10224084; hmt2delta (deletion, cell growth assay) PMID:27918601; hmt2delta (deletion, cell growth assay) PMID:37787768
- coa6: coa6delta (deletion, cell growth assay) PMID:37787768
- oxa102: oxa102delta (deletion, cell growth assay) PMID:27918601
- epr1 (ATPase co-chaperone protein): epr1delta (deletion, cell growth assay) PMID:27918601
- SPOM_SPBC36.11: SPBC36.11delta (deletion, cell growth assay) PMID:27887640
- fal1: fal1delta (deletion, cell growth assay) PMID:27918601
- not3: not3delta (deletion, cell growth assay) PMID:27887640
- atp20: atp20delta (deletion, cell growth assay) PMID:27887640; atp20delta (deletion, cell growth assay) PMID:27918601; atp20delta (deletion, cell growth assay) PMID:37787768
- sec6102: ssh1delta (deletion, cell growth assay) PMID:37787768
- gld1: gld1delta (deletion, cell growth assay) PMID:27887640; gld1delta (deletion, cell growth assay) PMID:27918601; gld1delta (deletion, cell growth assay) PMID:37787768
- elp5: elp5delta (deletion, cell growth assay) PMID:27918601
- nat2: nat2delta (deletion, cell growth assay) PMID:27887640
- sgo2: sgo2delta (deletion, cell growth assay) PMID:27887640
- uap1: uap1delta (deletion, cell growth assay) PMID:37787768
- nhe1: nhe1delta (deletion, cell growth assay) PMID:27918601
- SPOM_SPBPB10D8.07C: ssu4delta (deletion, cell growth assay) PMID:27887640
- oms1: oms1delta (deletion, cell growth assay) PMID:27887640
- SPOM_SPNCRNA.1154: SPNCRNA.1154+ (wild_type, Overexpression, cell growth assay) PMID:34984977
- SPOM_SPAC1565.03: SPAC1565.03delta (deletion, cell growth assay) PMID:27887640
- mss116: mss116delta (deletion, cell growth assay) PMID:27887640; mss116delta (deletion, cell growth assay) PMID:27918601; mss116delta (deletion, cell growth assay) PMID:37787768; 1 more
- csx1 (RNA-binding protein Csx1): csx1delta (deletion, cell growth assay) PMID:27887640; csx1delta (deletion, cell growth assay) PMID:37787768
- rpm1: rpm1delta (deletion, cell growth assay) PMID:27918601
- mfc1: mfc1delta (deletion, cell growth assay) PMID:37787768
- spt2: spt2delta (deletion, cell growth assay) PMID:37787768
- fim1: fim1delta (deletion, cell growth assay) PMID:27918601; fim1delta (deletion, cell growth assay) PMID:37787768
- SPOM_SPAC23C4.09C: SPAC23C4.09cdelta (deletion, cell growth assay) PMID:27887640
- say1: say1delta (deletion, cell growth assay) PMID:27887640
- SPOM_SPAC13C5.05C: SPAC13C5.05cdelta (deletion, cell growth assay) PMID:27918601
- izh3: izh3delta (deletion, cell growth assay) PMID:27918601
- SPOM_SPBC14C8.15: SPBC14C8.15delta (deletion, cell growth assay) PMID:37787768
- SPOM_SPBC17A3.05C: SPBC17A3.05cdelta (deletion, cell growth assay) PMID:27918601; SPBC17A3.05cdelta (deletion, cell growth assay) PMID:37787768
- mrpl50: mrpl50delta (deletion, cell growth assay) PMID:37787768
- prs5: prs5delta (deletion, cell growth assay) PMID:27918601
- aal1: aal1+ (wild_type, Overexpression, cell growth assay) PMID:34984977
- cao2: cao2delta (deletion, cell growth assay) PMID:37787768
- eap1: eap1delta (deletion, cell growth assay) PMID:37787768
- rps2402: rps2402delta (deletion, cell growth assay) PMID:27918601
- pth3: pth3delta (deletion, cell growth assay) PMID:37787768
- SPOM_SPAC922.05C: SPAC922.05cdelta (deletion, cell growth assay) PMID:27887640
- mrs2: mrs2delta (deletion, cell growth assay) PMID:27918601; mrs2delta (deletion, cell growth assay) PMID:37787768
- cmc2: cmc1delta (deletion, cell growth assay) PMID:37787768
- rik1: rik1delta (deletion, cell growth assay) PMID:37787768
- sep1: sep1delta (deletion, cell growth assay) PMID:27918601
- rps1502: rps1502delta (deletion, cell growth assay) PMID:27918601
- eca39 (branched chain amino acid aminotransferase Eca39): eca39delta (deletion, cell growth assay) PMID:27887640; eca39delta (deletion, cell growth assay) PMID:37787768
- rsn1: rsn1delta (deletion, cell growth assay) PMID:27918601
- tom70: tom70delta (deletion, cell growth assay) PMID:27887640; tom70delta (deletion, cell growth assay) PMID:27918601
- SPOM_SPAC32A11.02C: SPAC32A11.02cdelta (deletion, cell growth assay) PMID:37787768
- coq12: coq12delta (deletion, cell growth assay) PMID:27887640; coq12delta (deletion, cell growth assay) PMID:27918601
- omt2: omt2delta (deletion, cell growth assay) PMID:27887640
- coq4: coq4delta (deletion, cell growth assay) PMID:37787768
- pus9: pus9delta (deletion, cell growth assay) PMID:27887640
- sap14: sap14delta (deletion, cell growth assay) PMID:37787768
- meu43: meu43delta (deletion, cell growth assay) PMID:27887640
- ade8: ade8delta (deletion, cell growth assay) PMID:37787768
- rad55: rad55delta (deletion, cell growth assay) PMID:27887640
- mhf2: mhf2delta (deletion, cell growth assay) PMID:27887640; mhf2delta (deletion, cell growth assay) PMID:37787768
- his1: his1delta (deletion, cell growth assay) PMID:37787768
- lys9: lys9delta (deletion, cell growth assay) PMID:27887640
- leu2 (3-isopropylmalate dehydratase Leu2): leu2delta (deletion, cell growth assay) PMID:37787768
- exg2: exg2delta (deletion, cell growth assay) PMID:27887640
- pus7: pus7delta (deletion, cell growth assay) PMID:27918601
- erg5: erg5delta (deletion, cell growth assay) PMID:27918601
- mug132: mug132delta (deletion, cell growth assay) PMID:27887640
- mdh1: mdh1delta (deletion, cell growth assay) PMID:37787768
- ndk1 (nucleoside diphosphate kinase Ndk1): ndk1delta (deletion, cell growth assay) PMID:37787768
- upf1: upf1delta (deletion, cell growth assay) PMID:27918601
- coq11 (ubiquinone biosynthesis protein Coq11): coq11delta (deletion, cell growth assay) PMID:27887640; coq11delta (deletion, cell growth assay) PMID:27918601
- SPOM_SPNCRNA.187: SPNCRNA.187+ (wild_type, Overexpression, cell growth assay) PMID:34984977
- var1: urfa-anaR-6 (partial_amino_acid_deletion, Not assayed or wild type, cell growth assay) PMID:2065367
- cyc1: cyc1delta (deletion, cell growth assay) PMID:27918601; cyc1delta (deletion, cell growth assay) PMID:37787768
- tom6: tom6delta (deletion, cell growth assay) PMID:27918601
- nvj2: nvj2delta (deletion, cell growth assay) PMID:27918601; nvj2delta (deletion, cell growth assay) PMID:37787768
- rsc1: rsc1delta (deletion, cell growth assay) PMID:27887640; rsc1delta (deletion, cell growth assay) PMID:37787768
- gcn3: gcn3delta (deletion, cell growth assay) PMID:37787768
- mss1: mss1delta (deletion, cell growth assay) PMID:27887640; mss1delta (deletion, cell growth assay) PMID:27918601; mss1delta (deletion, cell growth assay) PMID:37787768
- int6: int6delta (deletion, cell growth assay) PMID:27918601
- SPOM_SPCC1259.16: SPCC1259.16delta (deletion, cell growth assay) PMID:37787768
- cqd1: cqd1delta (deletion, cell growth assay) PMID:27918601; cqd1delta (deletion, cell growth assay) PMID:37787768
- met6 (homoserine O-acetyltransferase Met6): met6delta (deletion, cell growth assay) PMID:27887640
- spe2: spe2delta (deletion, cell growth assay) PMID:37787768
- sgf73 (SAGA complex deubiquitinating submodule subunit Sgf73): sgf73delta (deletion, cell growth assay) PMID:37787768
- cbh1: cbh1delta (deletion, cell growth assay) PMID:27887640; cbh1delta (deletion, cell growth assay) PMID:27918601; cbh1delta (deletion, cell growth assay) PMID:37787768
- bgs4: bgs4delta (deletion, cell growth assay) PMID:27887640
- ppr8: ppr8delta (deletion, cell growth assay) PMID:27918601
- mtf2: mtf2delta (deletion, cell growth assay) PMID:37787768
- gmh5: gmh5delta (deletion, cell growth assay) PMID:37787768
- sbh1 (translocon beta subunit Sbh1): sbh1delta (deletion, cell growth assay) PMID:27887640; sbh1delta (deletion, cell growth assay) PMID:37787768
- pso2 (DNA 5' exonuclease): pso2delta (deletion, cell growth assay) PMID:27918601; pso2delta (deletion, cell growth assay) PMID:37787768
- efr3: efr3delta (deletion, cell growth assay) PMID:27918601
- end4: end4delta (deletion, cell growth assay) PMID:27887640
- tls1: tls1delta (deletion, cell growth assay) PMID:27918601
- SPOM_SPAC11D3.03C (uncharacterized protein): SPAC11D3.03cdelta (deletion, cell growth assay) PMID:27887640
- nop52: nop52delta (deletion, cell growth assay) PMID:37787768
- atg20: atg20delta (deletion, cell growth assay) PMID:27918601
- SPOM_SPAP27G11.14C: SPAP27G11.14cdelta (deletion, cell growth assay) PMID:37787768
- ugp1 (UTP-glucose-1-phosphate uridylyltransferase): ugp1delta (deletion, cell growth assay) PMID:27918601
- SPOM_SPBC16G5.07C: sto1delta (deletion, cell growth assay) PMID:37787768
- yar1: yar1delta (deletion, cell growth assay) PMID:37787768
- dak1: dak1delta (deletion, cell growth assay) PMID:27918601; dak1delta (deletion, cell growth assay) PMID:37787768
- mmp2: mmp2delta (deletion, cell growth assay) PMID:27918601; mmp2delta (deletion, cell growth assay) PMID:37787768
- ras1: ras1delta (deletion, cell growth assay) PMID:27887640
- mug166: mug166delta (deletion, cell growth assay) PMID:27887640; mug166delta (deletion, cell growth assay) PMID:37787768
- lsm1: lsm1delta (deletion, cell growth assay) PMID:37787768
- moe1: moe1delta (deletion, cell growth assay) PMID:27887640; moe1delta (deletion, cell growth assay) PMID:27918601
- SPOM_SPAC29B12.13 (S-(hydroxymethyl)glutathione synthase): SPAC29B12.13delta (deletion, cell growth assay) PMID:37787768
- pka1: pka1delta (deletion, cell growth assay) PMID:27756188
- cuf1 (Cu-sensing transcription factor Cuf1): cuf1delta (deletion, cell growth assay) PMID:27918601; cuf1delta (deletion, cell growth assay) PMID:37787768
- sec74: sec74delta (deletion, cell growth assay) PMID:37787768
- mms1 (E3 ubiquitin ligase complex subunit Mms1): mms1delta (deletion, cell growth assay) PMID:37787768
- ade4 (amidophosphoribosyltransferase Ade4): ade4delta (deletion, cell growth assay) PMID:37787768
- fio1: fio1delta (deletion, cell growth assay) PMID:37787768
- msn5: msn5delta (deletion, cell growth assay) PMID:37787768
- wbp4: wbp4delta (deletion, cell growth assay) PMID:37787768
- cyt1: cyt1delta (deletion, cell growth assay) PMID:37787768
- rcf2: rcf2delta (deletion, cell growth assay) PMID:27918601
- coq6: coq6delta (deletion, cell growth assay) PMID:27887640; coq6delta (deletion, cell growth assay) PMID:37787768
- SPOM_SPBC25B2.08 (uncharacterized protein): SPBC25B2.08delta (deletion, cell growth assay) PMID:37787768
- mtd1: mtd1delta (deletion, cell growth assay) PMID:37787768
- cwf16: cwf16delta (deletion, cell growth assay) PMID:37787768
- leu5: leu5delta (deletion, cell growth assay) PMID:27887640
- SPOM_SPBPB7E8.02: SPBPB7E8.02delta (deletion, cell growth assay) PMID:37787768
- oga1: oga1delta (deletion, cell growth assay) PMID:27887640; oga1delta (deletion, cell growth assay) PMID:37787768
- myo52: myo52delta (deletion, cell growth assay) PMID:27918601
- ppr10: ppr10delta (deletion, cell growth assay) PMID:27918601; ppr10delta (deletion, cell growth assay) PMID:37787768; ppr10delta (deletion, cell growth assay) PMID:28334955; 1 more
- pof3 (F-box protein Pof3): pof3delta (deletion, cell growth assay) PMID:37787768
- mug35: mug35delta (deletion, cell growth assay) PMID:27887640
- emc7: emc7delta (deletion, cell growth assay) PMID:37787768
- sea3: sea3delta (deletion, cell growth assay) PMID:27918601
- atp10: atp10delta (deletion, cell growth assay) PMID:27887640; atp10delta (deletion, cell growth assay) PMID:27918601; atp10delta (deletion, cell growth assay) PMID:37787768
- dep1: dep1delta (deletion, cell growth assay) PMID:37787768
- SPOM_SPAC1782.02C (uncharacterized protein): SPAC1782.02cdelta (deletion, cell growth assay) PMID:37787768
- php3: php3delta (deletion, cell growth assay) PMID:27887640; php3delta (deletion, cell growth assay) PMID:37787768
- pet801: pet801delta (deletion, cell growth assay) PMID:27887640; pet801delta (deletion, cell growth assay) PMID:27918601; pet801delta (deletion, cell growth assay) PMID:37787768
- cgr1: cgr1delta (deletion, cell growth assay) PMID:27918601
- hmt1: hmt1delta (deletion, cell growth assay) PMID:27918601
- dug1 (dipeptidase Dug1): dug1delta (deletion, cell growth assay) PMID:37787768
- pex5: pex5delta (deletion, cell growth assay) PMID:37787768
- rad50: rad50delta (deletion, cell growth assay) PMID:37787768
- duc1: duc1delta (deletion, cell growth assay) PMID:37787768
- mug129: mug129delta (deletion, cell growth assay) PMID:27918601
- gid5: gid5delta (deletion, cell growth assay) PMID:27918601
- sme2: sme2+ (wild_type, Overexpression, cell growth assay) PMID:34984977
- rlc1: rlc1delta (deletion, cell growth assay) PMID:27918601
- klp8: klp8delta (deletion, cell growth assay) PMID:37787768
- atl1: atl1delta (deletion, cell growth assay) PMID:27887640
- ste20: ste20-3 (unknown, Not assayed or wild type, cell growth assay) PMID:10467002; ste20delta (deletion, cell growth assay) PMID:10467002
- ste13: ste13delta (deletion, cell growth assay) PMID:27918601
- ppm1: ppm1delta (deletion, cell growth assay) PMID:27887640; ppm1delta (deletion, cell growth assay) PMID:27918601; ppm1delta (deletion, cell growth assay) PMID:37787768
- pof15 (F-box protein): pof15delta (deletion, cell growth assay) PMID:27887640
- emc6: emc6delta (deletion, cell growth assay) PMID:37787768
- cmr2: cmr2delta (deletion, cell growth assay) PMID:27918601
- alm1: alm1delta (deletion, cell growth assay) PMID:37787768
- ymc1: ymc1delta (deletion, cell growth assay) PMID:27887640; ymc1delta (deletion, cell growth assay) PMID:27918601; ymc1delta (deletion, cell growth assay) PMID:37787768
- rga2: rga2delta (deletion, cell growth assay) PMID:37787768
- iss9: iss9delta (deletion, cell growth assay) PMID:27887640; iss9delta (deletion, cell growth assay) PMID:27918601; iss9delta (deletion, cell growth assay) PMID:37787768
- cbp8: cbp8delta (deletion, cell growth assay) PMID:27887640; cbp8delta (deletion, cell growth assay) PMID:27918601; cbp8delta (deletion, cell growth assay) PMID:37787768
- ppk38: ppk38delta (deletion, cell growth assay) PMID:27918601
- SPOM_SPBC530.11C: SPBC530.11cdelta (deletion, cell growth assay) PMID:27918601
- sec65 (RNA-binding signal recognition particle subunit Sec65): sec65delta (deletion, cell growth assay) PMID:37787768
- rsv1: rsv1delta (deletion, cell growth assay) PMID:37787768
- ccc2: ccc2delta (deletion, cell growth assay) PMID:27918601; ccc2delta (deletion, cell growth assay) PMID:37787768
- rps3002: rps3002delta (deletion, cell growth assay) PMID:37787768
- uri1 (prefoldin-like protein): uri1delta (deletion, cell growth assay) PMID:27918601; uri1delta (deletion, cell growth assay) PMID:37787768
- ade3: ade3delta (deletion, cell growth assay) PMID:37787768
- srp40: srp40delta (deletion, cell growth assay) PMID:37787768
- mic19: mic19delta (deletion, cell growth assay) PMID:27887640; mic19delta (deletion, cell growth assay) PMID:27918601; mic19delta (deletion, cell growth assay) PMID:37787768
- lag1: lag1delta (deletion, cell growth assay) PMID:37787768
- ime4: ime4delta (deletion, cell growth assay) PMID:27887640
- rps901: rps901delta (deletion, cell growth assay) PMID:37787768
- rxt2: rxt2delta (deletion, cell growth assay) PMID:27918601; rxt2delta (deletion, cell growth assay) PMID:37787768
- SPOM_SPBC428.15: SPBC428.15delta (deletion, cell growth assay) PMID:27887640
- rps1801: rps1801delta (deletion, cell growth assay) PMID:27887640
- psr1: psr1delta (deletion, cell growth assay) PMID:27918601
- vac7: vac7delta (deletion, cell growth assay) PMID:37787768
- ppr2: ppr2delta (deletion, cell growth assay) PMID:27918601; ppr2delta (deletion, cell growth assay) PMID:37787768; ppr2delta (deletion, cell growth assay) PMID:38499131
- mtx1: mtx1delta (deletion, cell growth assay) PMID:27918601; mtx1delta (deletion, cell growth assay) PMID:37787768
- gid2: gid2delta (deletion, cell growth assay) PMID:37787768
- did4: did4delta (deletion, cell growth assay) PMID:37787768
- cwf29 (RNA-binding protein Cwf29): cwf29delta (deletion, cell growth assay) PMID:37787768
- sua1: sua1delta (deletion, cell growth assay) PMID:27887640; sua1delta (deletion, cell growth assay) PMID:37787768
- ear1: ear1delta (deletion, cell growth assay) PMID:27887640
- hrk1: hrk1delta (deletion, cell growth assay) PMID:37787768
- rps1101: rps1101delta (deletion, cell growth assay) PMID:37787768

Further genes annotated to more specific terms (32):
cyc3 mek1 ppt1 trm61 cox6 arg41 hem13 sty1 arb2 dcr1 ngg1 gcs1 elp1 met11 met16 asp1 pog1 kin1 dps1 coq7 arg11 gpa2 wis1 coq3 grx5
rip1 anc1 met8 fep1 sir1 ado1 met14
